18497862-TableS3
Homo sapiens, Harmonizome dataset GeneSigDB Published Gene Signatures

Study: PMID:18497862
Link: http://genesigdb.org/genesigdb/signaturedetail.jsp?signatureId=18497862-TableS3
Set type: PubMedID
Association: gene-PubMedID associations by PubMedID of publication reporting gene signature
Measurement: association by data aggregation

Genes (133):
- ADRB2 (adrenoceptor beta 2)
- AFG2B (AAA ATPase AFG2B)
- ANAPC4 (anaphase promoting complex subunit 4)
- API5 (apoptosis inhibitor 5)
- ASCC3 (activating signal cointegrator 1 complex subunit 3)
- ASH2L (ASH2 like, histone lysine methyltransferase complex subunit)
- BAIAP2 (BAR/IMD domain containing adaptor protein 2)
- BCR (BCR activator of RhoGEF and GTPase)
- BFAR (bifunctional apoptosis regulator)
- BST2 (bone marrow stromal cell antigen 2)
- C19orf12 (chromosome 19 open reading frame 12)
- CCDC138 (coiled-coil domain containing 138)
- CCL14 (C-C motif chemokine ligand 14)
- CCNK (cyclin K)
- CCNT2 (cyclin T2)
- CD79A (CD79a molecule)
- CEP20 (centrosomal protein 20)
- CHIC2 (cysteine rich hydrophobic domain 2)
- CISH (cytokine inducible SH2 containing protein)
- COPB1 (coat protein complex I subunit beta 1)
- COPS4 (COP9 signalosome subunit 4)
- CSE1L (chromosome segregation 1 like)
- CTNNBL1 (catenin beta like 1)
- CYB561D1 (cytochrome b561 family member D1)
- DBN1 (drebrin 1)
- DCLRE1C (DNA cross-link repair 1C)
- DHX15 (DEAH-box helicase 15)
- DHX16 (DEAH-box helicase 16)
- DYNC1I2 (dynein cytoplasmic 1 intermediate chain 2)
- DYNLT3 (dynein light chain Tctex-type 3)
- ELAC2 (elaC ribonuclease Z 2)
- ELMOD3 (ELMO domain containing 3)
- ELP5 (elongator acetyltransferase complex subunit 5)
- EMSY (EMSY transcriptional repressor, BRCA2 interacting)
- EXT1 (exostosin glycosyltransferase 1)
- FAM131C (family with sequence similarity 131 member C)
- FITM1 (fat storage inducing transmembrane protein 1)
- FOSL1 (FOS like 1, AP-1 transcription factor subunit)
- FSAF1 (40S small subunit processome assembly factor 1)
- FTSJ1 (FtsJ RNA 2'-O-methyltransferase 1)
- FXYD7 (FXYD domain containing ion transport regulator 7)
- GABRR1 (gamma-aminobutyric acid type A receptor subunit rho1)
- GNAS (GNAS complex locus)
- GNL2 (G protein nucleolar 2)
- HIPK4 (homeodomain interacting protein kinase 4)
- HNRNPF (heterogeneous nuclear ribonucleoprotein F)
- HSDL2 (hydroxysteroid dehydrogenase like 2)
- IDO2 (indoleamine 2,3-dioxygenase 2)
- IFI6 (interferon alpha inducible protein 6)
- INAFM1 (InaF motif containing 1)
- ISG20 (interferon stimulated exonuclease gene 20)
- KDR (kinase insert domain receptor)
- KRT15 (keratin 15)
- LDAH (lipid droplet associated hydrolase)
- LILRA4 (leukocyte immunoglobulin like receptor A4)
- LRRFIP1 (LRR binding FLII interacting protein 1)
- LYAR (Ly1 antibody reactive)
- MAGED1 (MAGE family member D1)
- MCFD2 (multiple coagulation factor deficiency 2, ER cargo receptor complex subunit)
- MFAP4 (microfibril associated protein 4)
- MLH1 (mutL homolog 1)
- MLLT1 (MLLT1 super elongation complex subunit)
- MORF4L2 (mortality factor 4 like 2)
- MSH5 (mutS homolog 5)
- MYH14 (myosin heavy chain 14)
- NAPA (NSF attachment protein alpha)
- NDUFS7 (NADH:ubiquinone oxidoreductase core subunit S7)
- NFYA (nuclear transcription factor Y subunit alpha)
- NPC2 (NPC intracellular cholesterol transporter 2)
- NPR1 (natriuretic peptide receptor 1)
- NSRP1 (nuclear speckle splicing regulatory protein 1)
- NUP133 (nucleoporin 133)
- OLIG3 (oligodendrocyte transcription factor 3)
- ORC3 (origin recognition complex subunit 3)
- PAPPA2 (pappalysin 2)
- PCM1 (pericentriolar material 1)
- PHOSPHO1 (phosphoethanolamine/phosphocholine phosphatase 1)
- PHTF1 (putative homeodomain transcription factor 1)
- PIGA (phosphatidylinositol glycan anchor biosynthesis class A)
- PIGW (phosphatidylinositol glycan anchor biosynthesis class W)
- PKD1L2 (polycystin 1 like 2 (gene/pseudogene))
- PLAAT2 (phospholipase A and acyltransferase 2)
- PNO1 (partner of NOB1 homolog)
- PODN (podocan)
- POLDIP2 (DNA polymerase delta interacting protein 2)
- POLR2J (RNA polymerase II subunit J)
- POLR3F (RNA polymerase III subunit F)
- PPP2R5E (protein phosphatase 2 regulatory subunit B'epsilon)
- PRLHR (prolactin releasing hormone receptor)
- PRPF38A (pre-mRNA processing factor 38A)
- PRPSAP2 (phosphoribosyl pyrophosphate synthetase associated protein 2)
- PRR16 (proline rich 16)
- PSMB9 (proteasome 20S subunit beta 9)
- PSMC6 (proteasome 26S subunit, ATPase 6)
- RARS1 (arginyl-tRNA synthetase 1)
- RMND1 (required for meiotic nuclear division 1 homolog)
- RNF181 (ring finger protein 181)
- RPP21 (ribonuclease P subunit p21)
- RPUSD4 (RNA pseudouridine synthase D4)
- SAMD14 (sterile alpha motif domain containing 14)
- SDHD (succinate dehydrogenase complex subunit D)
- SERINC1 (serine incorporator 1)
- SLCO1A2 (solute carrier organic anion transporter family member 1A2)
- SMR3A (submaxillary gland androgen regulated protein 3A)
- SMYD2 (SET and MYND domain containing 2)
- TBCE (tubulin folding cofactor E)
- TBK1 (TANK binding kinase 1)
- TCTN3 (tectonic family member 3)
- THAP1 (THAP domain containing 1)
- TIMMDC1 (translocase of inner mitochondrial membrane domain containing 1)
- TMEM126A (transmembrane protein 126A)
- TNFAIP8 (TNF alpha induced protein 8)
- TNFRSF13B (TNF receptor superfamily member 13B)
- TP73 (tumor protein p73)
- TRIM3 (tripartite motif containing 3)
- TYW2 (tRNA wybutosine-synthesizing protein 2)
- UBE2V2 (ubiquitin conjugating enzyme E2 V2)
- UCN3 (urocortin 3)
- USH1G (USH1 protein network component sans)
- USH2A (usherin)
- UTF1 (undifferentiated embryonic cell transcription factor 1)
- UTP14A (UTP14A small subunit processome component)
- UTP25 (UTP25 small subunit processome component)
- VBP1 (VHL binding protein 1)
- VN1R2 (vomeronasal 1 receptor 2)
- WDR46 (WD repeat domain 46)
- ZFR (zinc finger RNA binding protein)
- ZNF239 (zinc finger protein 239)
- ZNF271P (zinc finger protein 271, pseudogene)
- ZNF394 (zinc finger protein 394)
- ZNF408 (zinc finger protein 408)
- ZNF410 (zinc finger protein 410)
- ZNF426 (zinc finger protein 426)
